Curated Gene Ontology annotations of one organism
Evidence codes: ISS sequence or structural similarity

mitochondrial inner membrane (cellular component, GO:0005743)
- MT-CYB (Cytochrome b): located in, ISS

Organism: Alticola macrotis
